Organism: Mus musculus
Source: Gene Ontology annotations
Aspect: biological process
Evidence codes: ISO sequence orthology

Genes annotated directly (1):
- Ramp3 (receptor (calcitonin) activity modifying protein 3): involved in, ISO

GO term: cross-receptor inhibition within G protein-coupled receptor heterodimer
Inhibition of one protomer of a G protein-coupled receptor (GPCR) heterodimer by the associated subunit. For example, agonist activation of one cytokine receptor can prevent activation of its associated cytokine receptor subunit.
Identifier: GO:0038041
Synonyms: cross-receptor inhibition within G-protein coupled receptor heterodimer
Parent terms: is a regulation of G protein-coupled receptor signaling pathway; is a negative regulation of signaling receptor activity
